Disease: periodontitis
Species: Mus musculus
Database: Alliance of Genome Resources disease annotations
Description: A periodontal disease characterized by progressive destruction of the tooth-supporting apparatus including clinical attachment loss, alveolar bone loss, periodontal pocketing, and gingival bleeding, that is associated with inflammation and dysbiotic plaque biofilms.
Identifier: DOID:824
Synonyms: chronic pericementitis; pericementitis
Parent terms: is a bacterial infectious disease; is a periodontal disease
Child terms with annotated genes: Ehlers-Danlos syndrome periodontal type 1 (2); Ehlers-Danlos syndrome periodontal type 2 (2); aggressive periodontitis (18); periapical periodontitis (11)
Evidence codes: IEA electronic annotation

Associated genes (70):
- Elane (elastase, neutrophil expressed): implicated via orthology, IEA based on ELANE (Hsa)
- Rac2 (Rac family small GTPase 2): marker via orthology, IEA based on RAC2 (Hsa)
- Vcam1 (vascular cell adhesion molecule 1): marker via orthology, IEA based on Vcam1 (Rno)
- Esr1 (estrogen receptor 1 (alpha)): implicated via orthology, IEA based on ESR1 (Hsa)
- Ccl12 (C-C motif chemokine ligand 12): marker via orthology, IEA based on CCL2 (Hsa); IEA based on CCL7 (Hsa)
- Ccl7 (C-C motif chemokine ligand 7): marker via orthology, IEA based on CCL7 (Hsa)
- Ccr2 (C-C motif chemokine receptor 2): marker via orthology, IEA based on CCR2 (Hsa)
- Gstm2 (glutathione S-transferase, mu 2): implicated via orthology, IEA based on GSTM1 (Hsa)
- Fmod (fibromodulin): marker via orthology, IEA based on FMOD (Hsa)
- Brinp3 (bone morphogenetic protein/retinoic acid inducible neural specific 3): implicated via orthology, IEA based on BRINP3 (Hsa)
- Ltc4s (leukotriene C4 synthase): marker via orthology, IEA based on Ltc4s (Rno)
- Mme (membrane metallo endopeptidase): marker via orthology, IEA based on MME (Hsa)
- Adrb1 (adrenergic receptor, beta 1): implicated via orthology, IEA based on ADRB1 (Hsa), Adrb1 (Rno)
- Tlr2 (toll-like receptor 2): marker via orthology, IEA based on TLR2 (Hsa)
- Cd40lg (CD40 ligand): marker via orthology, IEA based on CD40LG (Hsa)
- Met (met proto-oncogene, receptor tyrosine kinase): marker via orthology, IEA based on Met (Rno)
- App (amyloid beta precursor protein): marker via orthology, IEA based on APP (Hsa)
- Vip (vasoactive intestinal polypeptide): implicated via orthology, IEA based on Vip (Rno)
- Tlr3 (toll-like receptor 3): marker via orthology, IEA based on TLR3 (Hsa)
- Tlr9 (toll-like receptor 9): marker via orthology, IEA based on TLR9 (Hsa)
- Gnrh1 (gonadotropin releasing hormone 1): implicated via orthology, IEA based on GNRH1 (Hsa)
- Il1rn (interleukin 1 receptor antagonist): implicated via orthology, IEA based on IL1RN (Hsa) | marker via orthology, IEA based on IL1RN (Hsa)
- Mmp3 (matrix metallopeptidase 3): marker via orthology, IEA based on Mmp3 (Rno)
- Mmp9 (matrix metallopeptidase 9): implicated via orthology, IEA based on Mmp9 (Rno)
- Ntrk1 (neurotrophic tyrosine kinase, receptor, type 1): marker via orthology, IEA based on Ntrk1 (Rno)
- Dsg1a (desmoglein 1 alpha): marker via orthology, IEA based on DSG1 (Hsa)
- Hmgb1 (high mobility group box 1): marker via orthology, IEA based on Hmgb1 (Rno)
- Trem1 (triggering receptor expressed on myeloid cells 1): marker via orthology, IEA based on Trem1 (Rno)
- Il33 (interleukin 33): marker via orthology, IEA based on IL33 (Hsa)
- Itgb2 (integrin beta 2): marker via orthology, IEA based on ITGB2 (Hsa)
- Mmp1b (matrix metallopeptidase 1b (interstitial collagenase)): marker via orthology, IEA based on MMP1 (Hsa) | implicated via orthology, IEA based on MMP1 (Hsa)
- Cd274 (CD274 antigen): marker via orthology, IEA based on Cd274 (Rno)
- Itgb2l (integrin beta 2-like): marker via orthology, IEA based on ITGB2 (Hsa)
- Cxcl12 (C-X-C motif chemokine ligand 12): marker via orthology, IEA based on CXCL12 (Hsa)
- Mmp13 (matrix metallopeptidase 13): marker via orthology, IEA based on Mmp13 (Rno)
- Il1b (interleukin 1 beta): marker via orthology, IEA based on IL1B (Hsa), Il1b (Rno)
- Mir155 (microRNA 155): marker via orthology, IEA based on MIR155 (Hsa)
- Mmp1a (matrix metallopeptidase 1a (interstitial collagenase)): implicated via orthology, IEA based on MMP1 (Hsa) | marker via orthology, IEA based on MMP1 (Hsa)
- Cldn1 (claudin 1): marker via orthology, IEA based on Cldn1 (Rno)
- Il10 (interleukin 10): implicated via orthology, IEA based on IL10 (Hsa) | marker via orthology, IEA based on Il10 (Rno)
- Mmp2 (matrix metallopeptidase 2): implicated via orthology, IEA based on Mmp2 (Rno) | marker via orthology, IEA based on MMP2 (Hsa), Mmp2 (Rno)
- Tnf (tumor necrosis factor): marker via orthology, IEA based on Tnf (Rno)
- Dsg1c (desmoglein 1 gamma): marker via orthology, IEA based on DSG1 (Hsa)
- Gstm3 (glutathione S-transferase, mu 3): implicated via orthology, IEA based on GSTM1 (Hsa)
- Gstm1 (glutathione S-transferase, mu 1): implicated via orthology, IEA based on GSTM1 (Hsa)
- Dsc1 (desmocollin 1): marker via orthology, IEA based on DSC1 (Hsa)
- Il1a (interleukin 1 alpha): marker via orthology, IEA based on IL1A (Hsa)
- Kcnk1 (potassium channel, subfamily K, member 1): implicated via orthology, IEA based on KCNK1 (Hsa)
- Nampt (nicotinamide phosphoribosyltransferase): marker via orthology, IEA based on Nampt (Rno)
- Ifngr1 (interferon gamma receptor 1): marker via orthology, IEA based on IFNGR1 (Hsa)
- Cd14 (CD14 antigen): marker via orthology, IEA based on Cd14 (Rno)
- Il1rl1 (interleukin 1 receptor-like 1): marker via orthology, IEA based on IL1RL1 (Hsa)
- Gstm6 (glutathione S-transferase, mu 6): implicated via orthology, IEA based on GSTM1 (Hsa)
- Postn (periostin, osteoblast specific factor): marker via orthology, IEA based on Postn (Rno)
- Cxcr4 (C-X-C motif chemokine receptor 4): marker via orthology, IEA based on CXCR4 (Hsa)
- Ager (advanced glycosylation end product-specific receptor): marker via orthology, IEA based on AGER (Hsa), Ager (Rno)
- Vdr (vitamin D (1,25-dihydroxyvitamin D3) receptor): implicated via orthology, IEA based on VDR (Hsa)
- Mir143 (microRNA 143): marker via orthology, IEA based on MIR143 (Hsa)
- Il6 (interleukin 6): implicated via orthology, IEA based on IL6 (Hsa)
- Lbp (lipopolysaccharide binding protein): marker via orthology, IEA based on Lbp (Rno)
- Cyp1a1 (cytochrome P450, family 1, subfamily a, polypeptide 1): implicated via orthology, IEA based on CYP1A1 (Hsa)
- Nes (nestin): marker via orthology, IEA based on NES (Hsa)
- Dsg1b (desmoglein 1 beta): marker via orthology, IEA based on DSG1 (Hsa)
- Ripk3 (receptor-interacting serine-threonine kinase 3): marker via orthology, IEA based on RIPK3 (Hsa)
- Dab2ip (disabled 2 interacting protein): implicated via orthology, IEA based on DAB2IP (Hsa)
- Ppara (peroxisome proliferator activated receptor alpha): implicated via orthology, IEA based on Ppara (Rno)
- Ccl2 (C-C motif chemokine ligand 2): marker via orthology, IEA based on CCL2 (Hsa), Ccl2 (Rno)
- Pdcd1 (programmed cell death 1): marker via orthology, IEA based on Pdcd1 (Rno)
- Tlr4 (toll-like receptor 4): marker via orthology, IEA based on TLR4 (Hsa)
- Cxcl2 (C-X-C motif chemokine ligand 2): marker via orthology, IEA based on Cxcl2 (Rno)

Further genes annotated to more specific terms (17):
C1ra, C1s1, Gstt1, Il2, Ccr3, Col1a1, Ctsc, C1s2, Il1r2, C1rb, Ciita, Il17a, Tnfrsf11b, Ppia, Tbx21, Crp, Cxcr2
